# PMC7793273-pcbi.1008488.s009.xlsx-Tab S9 - Pscan DOWN-TF NAME

Organism: Homo sapiens
Source: Enrichr library Rummagene signatures
Set type: gene sets mined from supplementary tables of open-access papers
Resource: https://rummagene.com/

Labelled down (368):
ALX3 AR ATF4 ATF7 BARHL2 BARX1 BATF3 BCL6B BHLHE22 BHLHE23 BHLHE40 BHLHE41 BORCS8-MEF2B BSX CDX1 CDX2 CEBPA CEBPB CEBPD CEBPE CEBPG CENPB CLOCK CREB1 CREB3
CREB3L1 CTCF CUX1 CUX2 DBP DLX6 DMRT3 E2F1 E2F2 E2F3 E2F4 E2F6 E2F7 E2F8 EBF1 EGR1 EGR2 EGR3 EGR4 EHF ELF1 ELF3 ELF4 ELF5 ELK1
ELK3 ELK4 EMX1 EMX2 EN1 EN2 EOMES ERF ERG ESR1 ESR2 ESRRA ESRRB ESX1 ETS1 ETV1 ETV2 ETV3 ETV4 ETV5 ETV6 EVX1 EVX2 FEV FIGLA
FLI1 FOS FOSL1 FOSL2 FOXA1 FOXB1 FOXC1 FOXC2 FOXD1 FOXD2 FOXF2 FOXG1 FOXH1 FOXI1 FOXL1 FOXO3 FOXO4 FOXO6 FOXP1 FOXP2 FOXP3 GABPA GATA2 GATA3 GATA5
GBX1 GBX2 GCM1 GCM2 GLI2 GLIS1 GLIS2 GLIS3 GMEB2 GRHL1 GSC GSC2 GSX1 GSX2 HES5 HES7 HESX1 HEY1 HEY2 HIC2 HINFP HLF HLTF HMBOX1 HNF1A
HNF1B HNF4A HNF4G HOXA10 HOXA13 HOXA2 HOXA5 HOXB13 HOXB2 HOXB3 HOXC10 HOXC11 HOXC12 HOXC13 HOXD11 HOXD12 HOXD13 HSF1 HSF2 HSF4 ID4 INSM1 IRF1 IRF2 IRF7
IRF8 IRF9 ISL2 ISX JDP2 JUN JUNB JUND KLF13 KLF14 KLF16 KLF5 LBX1 LBX2 LEF1 LHX2 LHX6 LHX9 LIN54 LMX1A LMX1B MAFF MAFG MAFK MAX
MEF2A MEF2B MEF2C MEF2D MEIS1 MEIS2 MEIS3 MEIS3P1 MEIS3P2 MEOX1 MEOX2 MGA MIXL1 MLX MLXIPL MNT MNX1 MSC MSX1 MSX2 MTF1 MYBL1 MYBL2 MYF6 MZF1
NEUROD2 NEUROG2 NFAT5 NFATC1 NFATC2 NFATC3 NFE2 NFE2L2 NFIA NFIC NFIL3 NFIX NFKB1 NFKB2 NFYA NFYB NHLH1 NKX2-3 NKX2-8 NKX3-1 NKX3-2 NKX6-1 NKX6-2 NOTO NR2C2
NR2F1 NR3C1 NR3C2 NR4A2 NRF1 NRL OLIG1 OLIG2 OLIG3 ONECUT1 ONECUT2 ONECUT3 OTX1 OTX2 PAX1 PAX3 PAX4 PAX5 PAX7 PAX9 PBX1 PDX1 PHOX2A PITX3 PKNOX1
PKNOX2 PLAG1 POU1F1 POU2F1 POU2F2 POU3F1 POU3F2 POU3F3 POU3F4 POU4F1 POU4F2 POU4F3 POU5F1 POU5F1B POU6F1 POU6F2 PPARG PRDM1 PROP1 PROX1 PRRX1 RARA RAX REL RELA
REST RFX2 RFX3 RFX4 RFX5 RHOXF1 RORA RREB1 RUNX1 RUNX2 RUNX3 RXRB RXRG SCRT1 SCRT2 SMAD3 SNAI2 SOX10 SOX21 SOX4 SOX8 SOX9 SP1 SP2 SP3
SP4 SP8 SPDEF SPI1 SPIB SPIC SREBF1 SREBF2 SRF SRY STAT1 STAT3 TBP TBR1 TBX1 TBX15 TBX19 TBX2 TBX20 TBX21 TBX4 TBX5 TBXT TCF3 TCF4
TCF7L2 TEAD1 TEAD3 TEAD4 TEF TFAP2A TFAP2B TFAP2C TFAP4 TFCP2 TFE3 TFEB TFEC TGIF1 TGIF2 THAP1 TP53 TP63 TP73 UNCX USF1 USF2 VAX1 VAX2 VSX1
VSX2 XBP1 YY1 YY2 ZBTB18 ZBTB33 ZBTB7A ZBTB7B ZBTB7C ZEB1 ZIC1 ZIC3 ZIC4 ZNF143 ZNF263 ZNF354C ZNF410 ZNF740

Study: PMC7793273
